Organism: Homo sapiens
Source: Human Phenotype Ontology gene annotations (part 1 of 2)

Genes with this phenotype in their diseases (501):
- ABCA3: Idiopathic pulmonary fibrosis (ORPHA:2032, frequent)
- ABCC2: Dubin-Johnson syndrome (ORPHA:234, occasional)
- ABCC9: Familial isolated dilated cardiomyopathy (ORPHA:154, frequent); intellectual disability and myopathy syndrome (OMIM:619719, 6/6); Hereditary atrial fibrillation (ORPHA:334, frequent)
- ABCD1: Adrenomyeloneuropathy (ORPHA:139399, frequent)
- ABL1: Chronic myeloid leukemia (ORPHA:521, frequent)
- ACADM: Medium chain acyl-CoA dehydrogenase deficiency (ORPHA:42, occasional)
- ACTA1: Congenital fiber-type disproportion myopathy (ORPHA:2020, frequent)
- ACTC1 (actin alpha cardiac muscle 1): Familial isolated dilated cardiomyopathy (ORPHA:154, frequent); Atrial septal defect, ostium secundum type (ORPHA:99103, frequent)
- ACTN2: Familial isolated dilated cardiomyopathy (ORPHA:154, frequent)
- ADAMTS2: Dermatosparaxis Ehlers-Danlos syndrome (ORPHA:1901, occasional)
- ADAMTSL2: Dermatosparaxis Ehlers-Danlos syndrome (ORPHA:1901, occasional)
- ADGRV1: Usher syndrome type 2 (ORPHA:231178, frequent)
- AGK: Sengers syndrome (OMIM:212350)
- AIP: Prolactinoma (ORPHA:2965, frequent); Acromegaly (ORPHA:963, very frequent)
- ALAS2: X-linked sideroblastic anemia (ORPHA:75563, very frequent)
- ALB (albumin): congenital analbuminemia (OMIM:616000, 2/2); Congenital analbuminemia (ORPHA:86816, frequent)
- ALK: Neuroblastoma (ORPHA:635, frequent)
- ANG: Amyotrophic lateral sclerosis (ORPHA:803, frequent)
- ANKRD1: Familial isolated dilated cardiomyopathy (ORPHA:154, frequent)
- ANXA11: Amyotrophic lateral sclerosis (ORPHA:803, frequent)
- AP1S3: Generalized pustular psoriasis (ORPHA:247353, frequent)
- AP2S1: familial hypocalciuric hypercalcemia 3 (OMIM:600740, occasional)
- APTX: coenzyme Q10 deficiency, primary, 1 (OMIM:607426)
- ARMC5: ACTH-independent macronodular adrenal hyperplasia 2 (OMIM:615954)
- ARNT2: Septo-optic dysplasia spectrum (ORPHA:3157, occasional)
- ASCC3: intellectual developmental disorder, autosomal recessive 81 (OMIM:620700, 2/11)
- ASXL1: Aggressive systemic mastocytosis (ORPHA:98850, frequent); Systemic mastocytosis with associated hematologic neoplasm (ORPHA:98849, frequent)
- ATM: Familial colorectal cancer Type X (ORPHA:440437, very frequent); Mantle cell lymphoma (ORPHA:52416, frequent)
- ATP11A: Idiopathic pulmonary fibrosis (ORPHA:2032, frequent)
- ATP13A2: CLN12 disease (ORPHA:314632, occasional); Kufor-Rakeb syndrome (ORPHA:306674, frequent); Kufor-Rakeb syndrome (OMIM:606693)
- ATP7A: Menkes disease (ORPHA:565, very frequent)
- ATRX: Alpha-thalassemia-myelodysplastic syndrome (ORPHA:231401, very frequent)
- ATXN2: Amyotrophic lateral sclerosis (ORPHA:803, frequent)
- BAG3: Familial isolated dilated cardiomyopathy (ORPHA:154, frequent)
- BAG5: Familial isolated dilated cardiomyopathy (ORPHA:154, frequent)
- BANK1: Systemic lupus erythematosus (ORPHA:536, very frequent)
- BCL10: MALT lymphoma (ORPHA:52417, very frequent)
- BCL2: Follicular lymphoma (ORPHA:545, frequent)
- BCL6: Follicular lymphoma (ORPHA:545, frequent)
- BCOR: Acute promyelocytic leukemia (ORPHA:520, frequent)
- BCR: Chronic myeloid leukemia (ORPHA:521, frequent)
- BIRC3: MALT lymphoma (ORPHA:52417, very frequent)
- BLK: Systemic lupus erythematosus (ORPHA:536, very frequent)
- BLNK: Autosomal non-syndromic agammaglobulinemia (ORPHA:33110, very frequent)
- BMP6: Symptomatic form of HFE-related hemochromatosis (ORPHA:465508, frequent)
- BMPR1A: Familial colorectal cancer Type X (ORPHA:440437, very frequent)
- BRCA1: Cholangiocarcinoma (ORPHA:70567, frequent)
- BRCA2: Familial colorectal cancer Type X (ORPHA:440437, very frequent); Cholangiocarcinoma (ORPHA:70567, frequent)
- BTK: X-linked agammaglobulinemia (ORPHA:47, very frequent)
- BTNL2: Sarcoidosis (ORPHA:797, frequent)
- C1QBP: combined oxidative phosphorylation deficiency 33 (OMIM:617713, 1/4)
- C4A: Behçet disease (ORPHA:117, very frequent); Systemic lupus erythematosus (ORPHA:536, very frequent)
- C4B: Systemic lupus erythematosus (ORPHA:536, very frequent)
- CALR: Primary myelofibrosis (ORPHA:824, frequent); Essential thrombocythemia (ORPHA:3318, very frequent)
- CAP2: Familial isolated dilated cardiomyopathy (ORPHA:154, frequent)
- CARMIL2: severe combined immunodeficiency due to CARMIL2 deficiency (OMIM:618131, 2/4)
- CAV3 (caveolin 3): isolated elevated serum creatine phosphokinase levels (OMIM:123320)
- CBL: Aggressive systemic mastocytosis (ORPHA:98850, frequent)
- CCND1: Multiple myeloma (ORPHA:29073, frequent); Mantle cell lymphoma (ORPHA:52416, frequent)
- CCNF (cyclin F): Amyotrophic lateral sclerosis (ORPHA:803, frequent)
- CCR1: Behçet disease (ORPHA:117, very frequent)
- CD244: rheumatoid arthritis (OMIM:180300)
- CD4: Whipple disease (ORPHA:3452, very frequent)
- CD46: HELLP syndrome (ORPHA:244242, frequent)
- CD79A: Autosomal non-syndromic agammaglobulinemia (ORPHA:33110, very frequent)
- CD79B: Autosomal non-syndromic agammaglobulinemia (ORPHA:33110, very frequent)
- CDC73: Parathyroid carcinoma (ORPHA:143, frequent); Hyperparathyroidism-jaw tumor syndrome (ORPHA:99880, frequent)
- CDH23: Prolactinoma (ORPHA:2965, frequent); TSH-secreting pituitary adenoma (ORPHA:91347, frequent)
- CFAP410 (cilia and flagella associated protein 410): Amyotrophic lateral sclerosis (ORPHA:803, frequent)
- CFH: HELLP syndrome (ORPHA:244242, frequent)
- CFI: HELLP syndrome (ORPHA:244242, frequent)
- CHCHD10: Amyotrophic lateral sclerosis (ORPHA:803, frequent)
- CHEK2: Familial colorectal cancer Type X (ORPHA:440437, very frequent)
- CHMP2B: Amyotrophic lateral sclerosis (ORPHA:803, frequent)
- CIITA: rheumatoid arthritis (OMIM:180300)
- CITED2: Atrial septal defect, sinus venosus type (ORPHA:99105, frequent); Atrial septal defect, ostium secundum type (ORPHA:99103, frequent)
- CLCN7: Albers-Schönberg osteopetrosis (ORPHA:53, frequent)
- CNBP: Proximal myotonic myopathy (ORPHA:606, occasional)
- COL1A1: Classical Ehlers-Danlos syndrome (ORPHA:287, frequent)
- COL1A2 (collagen type I alpha 2 chain): Cardiac-valvular Ehlers-Danlos syndrome (ORPHA:230851, occasional)
- COL5A1: Classical Ehlers-Danlos syndrome (ORPHA:287, frequent)
- COL5A2: Classical Ehlers-Danlos syndrome (ORPHA:287, frequent)
- COL9A2: epiphyseal dysplasia, multiple, 2 (OMIM:600204, 2/4)
- COQ2: coenzyme Q10 deficiency, primary, 1 (OMIM:607426)
- CPT1A: Carnitine palmitoyl transferase 1A deficiency (ORPHA:156, very frequent)
- CR2: Systemic lupus erythematosus (ORPHA:536, very frequent)
- CRYAB (crystallin alpha B): Familial isolated dilated cardiomyopathy (ORPHA:154, frequent)
- CSRP3: Familial isolated dilated cardiomyopathy (ORPHA:154, frequent)
- CST3: autosomal dominant adult-onset leukodystrophy without amyloid angiopathy (OMIM:621214, 2/2)
- CTLA4: Systemic lupus erythematosus (ORPHA:536, very frequent); Granulomatosis with polyangiitis (ORPHA:900, very frequent)
- CTNNB1 (catenin beta 1): Pediatric hepatocellular carcinoma (ORPHA:33402, frequent)
- DAO: Amyotrophic lateral sclerosis (ORPHA:803, frequent)
- DBH: Dopamine beta-hydroxylase deficiency (ORPHA:230, frequent)
- DCTN1: Amyotrophic lateral sclerosis (ORPHA:803, frequent)
- DDB2: Xeroderma pigmentosum (ORPHA:910, very frequent)
- DES (desmin): Familial isolated dilated cardiomyopathy (ORPHA:154, frequent)
- DLST: Hereditary pheochromocytoma-paraganglioma (ORPHA:29072, frequent)
- DMD (dystrophin): Familial isolated dilated cardiomyopathy (ORPHA:154, frequent); Becker muscular dystrophy (ORPHA:98895, frequent)
- DNAJC6: Atypical juvenile parkinsonism (ORPHA:391411, frequent)
- DNASE1: Systemic lupus erythematosus (ORPHA:536, very frequent)
- DNM1L: Autosomal dominant optic atrophy, classic form (ORPHA:98673, very rare)
- DNMT3A: Sporadic pheochromocytoma/secreting paraganglioma (ORPHA:276621, frequent)
- DOLK: Familial isolated dilated cardiomyopathy (ORPHA:154, frequent)
- DPP9: Idiopathic pulmonary fibrosis (ORPHA:2032, frequent)
- DSG2 (desmoglein 2): Familial isolated dilated cardiomyopathy (ORPHA:154, frequent)
- DSP: Familial isolated dilated cardiomyopathy (ORPHA:154, frequent); Idiopathic pulmonary fibrosis (ORPHA:2032, frequent)
- DYSF: autosomal recessive limb-girdle muscular dystrophy type 2B (OMIM:253601)
- ELANE: Cyclic neutropenia (ORPHA:2686, frequent)
- EMD: dilated cardiomyopathy 3C (OMIM:301163, 1/1)
- EPAS1: Sporadic pheochromocytoma/secreting paraganglioma (ORPHA:276621, frequent)
- EPB41: Hereditary elliptocytosis (ORPHA:288, occasional)
- EPCAM: Lynch syndrome (ORPHA:144, very frequent)
- EPOR: primary familial polycythemia due to EPO receptor mutation (OMIM:133100); Primary familial and congenital erythrocytosis (ORPHA:90042, very frequent)
- ERAP1 (endoplasmic reticulum aminopeptidase 1): Behçet disease (ORPHA:117, very frequent)
- ERBB4: Amyotrophic lateral sclerosis (ORPHA:803, frequent)
- ERCC2: Xeroderma pigmentosum (ORPHA:910, very frequent)
- ERCC3: Xeroderma pigmentosum (ORPHA:910, very frequent)
- ERCC4: Xeroderma pigmentosum (ORPHA:910, very frequent)
- ERCC5: Xeroderma pigmentosum (ORPHA:910, very frequent)
- ETS1: Systemic lupus erythematosus (ORPHA:536, very frequent)
- FAM13A: Idiopathic pulmonary fibrosis (ORPHA:2032, frequent)
- FAS: Behçet disease (ORPHA:117, very frequent)
- FCGR2B: Systemic lupus erythematosus (ORPHA:536, very frequent)
- FCGR3B: Systemic lupus erythematosus (ORPHA:536, very frequent)
- FDXR (ferredoxin reductase): multiple mitochondrial dysfunctions syndrome 9B (OMIM:620887, 1/1)
- FGF23: Autosomal dominant hypophosphatemic rickets (ORPHA:89937, frequent)
- FGFR1: Septo-optic dysplasia spectrum (ORPHA:3157, occasional)
- FH: Hereditary pheochromocytoma-paraganglioma (ORPHA:29072, frequent)
- FHL2 (four and a half LIM domains 2): Familial isolated dilated cardiomyopathy (ORPHA:154, frequent)
- FIG4: Amyotrophic lateral sclerosis (ORPHA:803, frequent)
- FIP1L1: Acute promyelocytic leukemia (ORPHA:520, frequent)
- FKTN: Familial isolated dilated cardiomyopathy (ORPHA:154, frequent)
- FLNC: Familial isolated dilated cardiomyopathy (ORPHA:154, frequent)
- FLT3LG: immunodeficiency 125 (OMIM:620926, 2/2)
- FOXA2: Combined pituitary hormone deficiencies, genetic forms (ORPHA:95494, frequent)
- FOXE1: Athyreosis (ORPHA:95713, very frequent)
- FOXP1 (forkhead box P1): MALT lymphoma (ORPHA:52417, very frequent)
- FTL: Genetic hyperferritinemia without iron overload (ORPHA:254704, occasional)
- FUS (FUS DNA/RNA binding protein): Amyotrophic lateral sclerosis (ORPHA:803, frequent)
- GAA: Pompe disease, late-onset (OMIM:621314, 3/3)
- GATA2: GATA2 deficiency spectrum (ORPHA:228423, very frequent)
- GATA4: Hereditary atrial fibrillation (ORPHA:334, frequent); Atrial septal defect, ostium secundum type (ORPHA:99103, frequent)
- GATA5 (GATA binding protein 5): Hereditary atrial fibrillation (ORPHA:334, frequent)
- GATA6: Hereditary atrial fibrillation (ORPHA:334, frequent); Atrial septal defect, ostium secundum type (ORPHA:99103, frequent)
- GATAD1: Familial isolated dilated cardiomyopathy (ORPHA:154, frequent)
- GBA1: Gaucher disease type 3 (ORPHA:77261, very frequent)
- GCH1: Autosomal dominant dopa-responsive dystonia (ORPHA:98808, frequent)
- GCK: Congenital glucokinase-related hyperinsulinism (ORPHA:79299, frequent)
- GET3: Familial isolated dilated cardiomyopathy (ORPHA:154, frequent)
- GFAP: Alexander disease (OMIM:203450, 1/1)
- GIMAP5: portal hypertension, noncirrhotic, 2 (OMIM:619463, 2/9)
- GJA5: Hereditary atrial fibrillation (ORPHA:334, frequent)
- GLA: Fabry disease (ORPHA:324, very frequent)
- GLE1: Amyotrophic lateral sclerosis (ORPHA:803, frequent)
- GLI2: Combined pituitary hormone deficiencies, genetic forms (ORPHA:95494, frequent)
- GLT8D1: Amyotrophic lateral sclerosis (ORPHA:803, frequent)
- GPR101: Acromegaly (ORPHA:963, very frequent)
- GPR35: Primary sclerosing cholangitis (ORPHA:171, occasional)
- GRM1: autosomal recessive spinocerebellar ataxia 13 (OMIM:614831, 1/10)
- GYPC: Hereditary elliptocytosis (ORPHA:288, occasional)
- GYS1: glycogen storage disease due to muscle and heart glycogen synthase deficiency (OMIM:611556, 1/1)
- HACD1: Congenital fiber-type disproportion myopathy (ORPHA:2020, frequent)
- HACE1: Neuroblastoma (ORPHA:635, frequent)
- HAND2: Familial isolated dilated cardiomyopathy (ORPHA:154, frequent)
- HAVCR2 (hepatitis A virus cellular receptor 2): Subcutaneous panniculitis-like T-cell lymphoma (ORPHA:86884, frequent)
- HBA1: Alpha-thalassemia-intellectual disability syndrome linked to chromosome 16 (ORPHA:98791, very frequent)
- HBA2: Alpha-thalassemia-intellectual disability syndrome linked to chromosome 16 (ORPHA:98791, very frequent)
- HELLPAR: HELLP syndrome (ORPHA:244242, frequent)
- HEPHL1: pili torti-developmental delay-neurological abnormalities syndrome (OMIM:261990, 1/1)
- HESX1: Septo-optic dysplasia spectrum (ORPHA:3157, occasional); Hypothyroidism due to deficient transcription factors involved in pituitary development or function (ORPHA:226307, frequent); Combined pituitary hormone deficiencies, genetic forms (ORPHA:95494, frequent)
- HFE: Symptomatic form of HFE-related hemochromatosis (ORPHA:465508, frequent)
- HLA-B: Giant cell arteritis (ORPHA:397, very frequent); Behçet disease (ORPHA:117, very frequent); Takayasu arteritis (ORPHA:3287, very frequent); 1 more
- HLA-DPA1: Granulomatosis with polyangiitis (ORPHA:900, very frequent)
- HLA-DPB1 (major histocompatibility complex, class II, DP beta 1): Chronic beryllium disease (ORPHA:133, frequent); Granulomatosis with polyangiitis (ORPHA:900, very frequent)
- HLA-DRB1: Giant cell arteritis (ORPHA:397, very frequent); Follicular lymphoma (ORPHA:545, frequent); Systemic lupus erythematosus (ORPHA:536, very frequent); 2 more
- HMGCL: 3-hydroxy-3-methylglutaric aciduria (ORPHA:20, occasional)
- HNF4A: Congenital hyperinsulinism due to HNF4A deficiency (ORPHA:263455, very frequent)
- HNRNPA1: Amyotrophic lateral sclerosis (ORPHA:803, frequent)
- IFNGR1 (interferon gamma receptor 1): Behçet disease (ORPHA:117, very frequent)
- IGH: Follicular lymphoma (ORPHA:545, frequent); Mantle cell lymphoma (ORPHA:52416, frequent); MALT lymphoma (ORPHA:52417, very frequent)
- IGHG1: Systemic lupus erythematosus (ORPHA:536, very frequent)
- IGHG2: Recurrent infections associated with rare immunoglobulin isotypes deficiency (ORPHA:183675, occasional)
- IGHM: Autosomal non-syndromic agammaglobulinemia (ORPHA:33110, very frequent)
- IGKC: Recurrent infections associated with rare immunoglobulin isotypes deficiency (ORPHA:183675, occasional)
- IGLL1: Autosomal non-syndromic agammaglobulinemia (ORPHA:33110, very frequent)
- IKZF1: Stevens-Johnson syndrome (ORPHA:36426, very frequent)
- IL10: rheumatoid arthritis (OMIM:180300); Behçet disease (ORPHA:117, very frequent); Systemic lupus erythematosus (ORPHA:536, very frequent)
- IL12A: Behçet disease (ORPHA:117, very frequent); Primary biliary cholangitis (ORPHA:186, occasional)
- IL12A-AS1: Behçet disease (ORPHA:117, very frequent)
- IL12B: Takayasu arteritis (ORPHA:3287, very frequent)
- IL12RB1: Primary biliary cholangitis (ORPHA:186, occasional)
- IL18BP: hepatitis, fulminant viral, susceptibility to (OMIM:618549, 1/1)
- IL21 (interleukin 21): IL21-related infantile inflammatory bowel disease (OMIM:615767, 1/1)
- IL23R: Behçet disease (ORPHA:117, very frequent)
- IL36RN: Generalized pustular psoriasis (ORPHA:247353, frequent)
- IMPDH2: Autosomal dominant dopa-responsive dystonia (ORPHA:98808, frequent)
- INSR: Hyperinsulinism due to INSR deficiency (ORPHA:263458, frequent)
- IRAK1 (interleukin 1 receptor associated kinase 1): Systemic lupus erythematosus (ORPHA:536, very frequent)
- IRF2BP2: Acute promyelocytic leukemia (ORPHA:520, frequent)
- IRF4: Whipple disease (ORPHA:3452, very frequent)
- IRF5: Systemic lupus erythematosus (ORPHA:536, very frequent); Primary biliary cholangitis (ORPHA:186, occasional)
- ITGA7: Congenital fiber-type disproportion myopathy (ORPHA:2020, frequent)
- ITGAM: Systemic lupus erythematosus (ORPHA:536, very frequent)
- ITPR3: immunodeficiency 133 (OMIM:621254, 1/1)
- JAK2: primary familial polycythemia due to EPO receptor mutation (OMIM:133100); Primary myelofibrosis (ORPHA:824, frequent); Polycythemia vera (ORPHA:729, frequent); 1 more
- JAZF1: Systemic lupus erythematosus (ORPHA:536, very frequent)
- JPH1 (junctophilin 1): congenital myopathy 25 (OMIM:620964, 1/1)
- JPH2: Familial isolated dilated cardiomyopathy (ORPHA:154, frequent)
- KCNA5: Hereditary atrial fibrillation (ORPHA:334, frequent)
- KCNE1: Hereditary atrial fibrillation (ORPHA:334, frequent)
- KCNE2: Hereditary atrial fibrillation (ORPHA:334, frequent)
- KCNJ2: Hereditary atrial fibrillation (ORPHA:334, frequent)
- KCNJ3: Hereditary atrial fibrillation (ORPHA:334, frequent)
- KCNJ5: Hereditary atrial fibrillation (ORPHA:334, frequent)
- KCNQ1: Hereditary atrial fibrillation (ORPHA:334, frequent)
- KIAA0319L: Systemic lupus erythematosus (ORPHA:536, very frequent)
- KIF1B: Hereditary pheochromocytoma-paraganglioma (ORPHA:29072, frequent)
- KIF23: Congenital dyserythropoietic anemia type III (ORPHA:98870, frequent)
- KIT: Gastrointestinal stromal tumor (ORPHA:44890, frequent); Systemic mastocytosis with associated hematologic neoplasm (ORPHA:98849, frequent)
- KL: tumoral calcinosis, hyperphosphatemic, familial, 3 (OMIM:617994, 1/1)
- KLF1: congenital dyserythropoietic anemia type IVb (OMIM:620969, 1/1)
- KLRC4: Behçet disease (ORPHA:117, very frequent)
- KPNA3: Autosomal dominant spastic paraplegia type 37 (ORPHA:171612, occasional)
- KRAS: Lynch syndrome (ORPHA:144, very frequent)
- LAMA4: Familial isolated dilated cardiomyopathy (ORPHA:154, frequent)
- LBR: Reynolds syndrome (ORPHA:779, very frequent)
- LDB3: Familial isolated dilated cardiomyopathy (ORPHA:154, frequent)
- LHX3: Hypothyroidism due to deficient transcription factors involved in pituitary development or function (ORPHA:226307, frequent)
- LHX4: Hypothyroidism due to deficient transcription factors involved in pituitary development or function (ORPHA:226307, frequent); Combined pituitary hormone deficiencies, genetic forms (ORPHA:95494, frequent)
- LIN28B: Neuroblastoma (ORPHA:635, frequent)
- LMNA: Familial isolated dilated cardiomyopathy (ORPHA:154, frequent); Emery-Dreifuss muscular dystrophy 2, autosomal dominant (OMIM:181350, 7/7)
- LMO1: Neuroblastoma (ORPHA:635, frequent)
- LMOD2: Familial isolated dilated cardiomyopathy (ORPHA:154, frequent)
- LRIF1: facioscapulohumeral muscular dystrophy 3, digenic (OMIM:619477, 1/1)
- LRP12: Amyotrophic lateral sclerosis (ORPHA:803, frequent)
- LRRC8A: Autosomal non-syndromic agammaglobulinemia (ORPHA:33110, very frequent)
- LYN (LYN proto-oncogene, Src family tyrosine kinase): autoinflammatory disease, systemic, with vasculitis (OMIM:620376, 2/2)
- MALT1: MALT lymphoma (ORPHA:52417, very frequent)
- MAP3K20: Congenital fiber-type disproportion myopathy (ORPHA:2020, frequent)
- MATR3: Amyotrophic lateral sclerosis (ORPHA:803, frequent)
- MAU2: Cornelia de Lange syndrome 7 (OMIM:621570, 1/1)
- MAX: Hereditary pheochromocytoma-paraganglioma (ORPHA:29072, frequent)
- MDH2: Hereditary pheochromocytoma-paraganglioma (ORPHA:29072, frequent)
- MECP2: Systemic lupus erythematosus (ORPHA:536, very frequent)
- MEFV: Familial Mediterranean fever (ORPHA:342, frequent); Behçet disease (ORPHA:117, very frequent)
- MEN1: Prolactinoma (ORPHA:2965, frequent); Insulinoma (ORPHA:97279, occasional)
- MET: Pediatric hepatocellular carcinoma (ORPHA:33402, frequent)
- MLH1 (mutL homolog 1): Lynch syndrome (ORPHA:144, very frequent)
- MLX: Takayasu arteritis (ORPHA:3287, very frequent)
- MMADHC: Methylmalonic acidemia with homocystinuria, type cblD (ORPHA:79283, very frequent)
- MMEL1: Primary biliary cholangitis (ORPHA:186, occasional)
- MORC2: Autosomal dominant Charcot-Marie-Tooth disease type 2Z (ORPHA:466768, frequent)
- MPL: Primary myelofibrosis (ORPHA:824, frequent); Essential thrombocythemia (ORPHA:3318, very frequent)
- MSH2: Lynch syndrome (ORPHA:144, very frequent)
- MSH6: Lynch syndrome (ORPHA:144, very frequent)
- MST1: Primary sclerosing cholangitis (ORPHA:171, occasional)
- MT-TK: Mitochondrial DNA-related cardiomyopathy and hearing loss (ORPHA:1349, occasional)
- MUC5B: Idiopathic pulmonary fibrosis (ORPHA:2032, frequent)
- MUTYH: Familial colorectal cancer Type X (ORPHA:440437, very frequent)
- MYBPC3: Familial isolated dilated cardiomyopathy (ORPHA:154, frequent)
- MYCN: Neuroblastoma (ORPHA:635, frequent)
- MYD88: Waldenström macroglobulinemia (ORPHA:33226, occasional)
- MYH6: Familial isolated dilated cardiomyopathy (ORPHA:154, frequent); Atrial septal defect, ostium secundum type (ORPHA:99103, frequent)
- MYH7: Familial isolated dilated cardiomyopathy (ORPHA:154, frequent); Ebstein malformation of the tricuspid valve (ORPHA:1880, very frequent)
- MYL2: Congenital fiber-type disproportion myopathy (ORPHA:2020, frequent)
- MYL4: Hereditary atrial fibrillation (ORPHA:334, frequent)

Phenotype: Fatigue
A subjective feeling of tiredness characterized by a lack of energy and motivation.
Identifier: HP:0012378
Synonyms: Tired; Tiredness
Parent terms: is a Constitutional symptom
Child terms with annotated genes: Episodic fatigue (3); Chronic fatigue (27)
